# HB18 binding targets

Organism: Arabidopsis thaliana
Source: Plant Cistrome DAP-seq (O'Malley et al. 2016)
Assay: DAP-seq on PCR-amplified, unmethylated leaf genomic DNA
Peaks: 3868
Target rule: peak summit from 1,000 bp upstream to 200 bp downstream of the gene start

Genes with a peak near their start (1331):
4CL2, A/N-InvB, AAE12, AAP7, AATP1, ABCA2, ABCC5, ABCG13, ABCG39, ABCI12, ABI1, ACD11, ACHT2, ACHT3, ACS11, ADT5, AGL23, AGL48, AGL49, AGL64, AGL78, AGL79, AGL95, AGP13, AGP14,
AGP18, AGP2, AGP24, AGP4, AGP7, AHP1, AIF1, AIR9, AKRP, ALDH7B4, ALE2, ALMT12, APO3, ARAB-1, ARI14, ARI15, ARL2, ARO2, ARV1, ASIL2, ASN2, ASP5, At17.1, AT1G01260, AT1G01490,
AT1G01540, AT1G02080, AT1G02210, AT1G04040, AT1G04360, AT1G04680, AT1G04720, AT1G05380, AT1G05650, AT1G06135, AT1G06840, AT1G07440, AT1G07470, AT1G07650, AT1G07740, AT1G07985, AT1G08590, AT1G08592, AT1G08670, AT1G08910, AT1G10090, AT1G10140, AT1G10900, AT1G11185, AT1G11340,
AT1G11370, AT1G11410, AT1G12015, AT1G12870, AT1G12990, AT1G13448, AT1G14040, AT1G14060, AT1G14070, AT1G14460, AT1G14470, AT1G14480, AT1G14960, AT1G15002, AT1G15010, AT1G15090, AT1G15350, AT1G15400, AT1G16020, AT1G16670, AT1G16858, AT1G16860, AT1G17744, AT1G19190, AT1G19230,
AT1G19373, AT1G19376, AT1G19380, AT1G19900, AT1G19968, AT1G20135, AT1G20480, AT1G21000, AT1G21326, AT1G21660, AT1G21770, AT1G22190, AT1G22230, AT1G22480, AT1G22670, AT1G23030, AT1G23205, AT1G23220, AT1G23330, AT1G23390, AT1G23520, AT1G23530, AT1G23720, AT1G24030, AT1G24405,
AT1G24650, AT1G25230, AT1G26270, AT1G26680, AT1G26796, AT1G27030, AT1G27200, AT1G27540, AT1G27670, AT1G28390, AT1G28580, AT1G29025, AT1G29550, AT1G29620, AT1G29960, AT1G30350, AT1G30690, AT1G30820, AT1G31040, AT1G31163, AT1G31710, AT1G31780, AT1G31940, AT1G32585, AT1G32690,
AT1G33680, AT1G35330, AT1G35461, AT1G35780, AT1G43020, AT1G43667, AT1G44010, AT1G44608, AT1G44674, AT1G48280, AT1G49500, AT1G49740, AT1G49800, AT1G49952, AT1G50120, AT1G50650, AT1G50750, AT1G50930, AT1G51402, AT1G51440, AT1G51540, AT1G52000, AT1G52420, AT1G52430, AT1G52565,
AT1G52750, AT1G52820, AT1G53040, AT1G53070, AT1G53400, AT1G53541, AT1G53980, AT1G54070, AT1G54110, AT1G54120, AT1G54680, AT1G55045, AT1G56020, AT1G56700, AT1G57580, AT1G57777, AT1G57780, AT1G57980, AT1G58150, AT1G58265, AT1G59950, AT1G60200, AT1G60525, AT1G60545, AT1G60590,
AT1G60690, AT1G61050, AT1G61180, AT1G61480, AT1G61910, AT1G62301, AT1G62370, AT1G63010, AT1G63105, AT1G63850, AT1G63960, AT1G64235, AT1G64530, AT1G64850, AT1G65110, AT1G65900, AT1G66045, AT1G66440, AT1G66480, AT1G66790, AT1G66852, AT1G66900, AT1G66940, AT1G67325, AT1G67330,
AT1G67430, AT1G67455, AT1G67580, AT1G67640, AT1G68160, AT1G68200, AT1G68230, AT1G68600, AT1G68810, AT1G68862, AT1G68935, AT1G70030, AT1G70250, AT1G70470, AT1G70900, AT1G70950, AT1G70990, AT1G71710, AT1G72200, AT1G72420, AT1G72510, AT1G72820, AT1G74940, AT1G75760, AT1G75870,
AT1G75960, AT1G76050, AT1G76170, AT1G76510, AT1G76810, AT1G76820, AT1G77600, AT1G77700, AT1G77960, AT1G78070, AT1G78480, AT1G78560, AT1G78840, AT1G79060, AT1G80450, AT1G80910, AT1G80970, AT2G01010, AT2G01023, AT2G01480, AT2G01540, AT2G01600, AT2G01900, AT2G03350, AT2G03550,
AT2G03780, AT2G04360, AT2G04800, AT2G04810, AT2G05642, AT2G05812, AT2G05970, AT2G07240, AT2G07290, AT2G08986, AT2G09388, AT2G11778, AT2G11910, AT2G13150, AT2G13630, AT2G14060, AT2G15260, AT2G15318, AT2G15320, AT2G16405, AT2G17295, AT2G17500, AT2G17630, AT2G18162, AT2G18530,
AT2G18540, AT2G18721, AT2G18980, AT2G19010, AT2G19340, AT2G19410, AT2G20080, AT2G20280, AT2G20463, AT2G21110, AT2G21340, AT2G22080, AT2G22220, AT2G22520, AT2G22795, AT2G22802, AT2G22890, AT2G24615, AT2G24860, AT2G25310, AT2G25605, AT2G25697, AT2G25890, AT2G26160, AT2G26780,
AT2G27830, AT2G27940, AT2G28060, AT2G28150, AT2G28360, AT2G28370, AT2G28410, AT2G28671, AT2G28725, AT2G29654, AT2G29660, AT2G30230, AT2G30350, AT2G30362, AT2G30690, AT2G31010, AT2G31271, AT2G31540, AT2G31740, AT2G31800, AT2G31810, AT2G31990, AT2G33260, AT2G33430, AT2G33847,
AT2G33960, AT2G33970, AT2G34580, AT2G34585, AT2G34620, AT2G34730, AT2G35250, AT2G35260, AT2G35280, AT2G36053, AT2G36090, AT2G36650, AT2G36810, AT2G36815, AT2G36885, AT2G36930, AT2G36940, AT2G37190, AT2G39960, AT2G39975, AT2G40200, AT2G40250, AT2G40980, AT2G41890, AT2G42060,
AT2G42310, AT2G42930, AT2G43590, AT2G43740, AT2G43800, AT2G43890, AT2G44198, AT2G44410, AT2G44600, AT2G44930, AT2G45290, AT2G46200, AT2G46780, AT2G46890, AT2G46915, AT2G47440, AT2G47500, AT2G47550, AT2G47560, AT2G47790, AT2G48060, AT3G01190, AT3G01202, AT3G01230, AT3G02160,
AT3G03000, AT3G03550, AT3G04140, AT3G04732, AT3G05770, AT3G05936, AT3G06090, AT3G06130, AT3G06210, AT3G06620, AT3G06770, AT3G06895, AT3G07010, AT3G07425, AT3G07660, AT3G07670, AT3G08840, AT3G09020, AT3G10040, AT3G10900, AT3G11690, AT3G12710, AT3G13650, AT3G13670, AT3G13672,
AT3G13740, AT3G13990, AT3G14067, AT3G14185, AT3G14190, AT3G14280, AT3G14460, AT3G14490, AT3G14520, AT3G14540, AT3G14560, AT3G14880, AT3G15605, AT3G15770, AT3G16180, AT3G17800, AT3G18840, AT3G19030, AT3G19035, AT3G19070, AT3G19340, AT3G20030, AT3G21351, AT3G21670, AT3G21960,
AT3G22920, AT3G23090, AT3G23160, AT3G23270, AT3G23840, AT3G24830, AT3G25600, AT3G26460, AT3G26720, AT3G26880, AT3G27360, AT3G27910, AT3G28330, AT3G28440, AT3G29070, AT3G43890, AT3G43960, AT3G44020, AT3G44091, AT3G44510, AT3G44590, AT3G45070, AT3G45110, AT3G45480, AT3G45690,
AT3G45700, AT3G46270, AT3G46340, AT3G46470, AT3G46990, AT3G47160, AT3G47920, AT3G48380, AT3G48980, AT3G49305, AT3G49460, AT3G49925, AT3G50140, AT3G50280, AT3G50337, AT3G50640, AT3G50665, AT3G50780, AT3G50810, AT3G51057, AT3G51070, AT3G51171, AT3G51400, AT3G52480, AT3G52920,
AT3G53010, AT3G53400, AT3G53402, AT3G54000, AT3G54790, AT3G54800, AT3G55566, AT3G55573, AT3G55580, AT3G56030, AT3G57062, AT3G57420, AT3G57540, AT3G57630, AT3G57890, AT3G58090, AT3G58390, AT3G58640, AT3G59650, AT3G60560, AT3G60850, AT3G61160, AT3G61290, AT3G62270, AT3G62400,
AT3G62499, AT3G62570, AT3G62820, AT3G63233, AT3G63460, AT4G00560, AT4G01170, AT4G01335, AT4G01650, AT4G01703, AT4G01730, AT4G02420, AT4G02425, AT4G02540, AT4G02715, AT4G04200, AT4G04745, AT4G05140, AT4G05160, AT4G05470, AT4G06688, AT4G08039, AT4G08345, AT4G08867, AT4G09120,
AT4G09170, AT4G09690, AT4G09930, AT4G10160, AT4G10210, AT4G10870, AT4G10910, AT4G11020, AT4G11030, AT4G11211, AT4G11393, AT4G11745, AT4G11910, AT4G12640, AT4G12950, AT4G13450, AT4G14380, AT4G15460, AT4G15520, AT4G15610, AT4G15953, AT4G15990, AT4G16060, AT4G16070, AT4G16180,
AT4G16190, AT4G16270, AT4G16450, AT4G16930, AT4G17453, AT4G17505, AT4G17765, AT4G17975, AT4G18180, AT4G18260, AT4G18340, AT4G18670, AT4G18823, AT4G19010, AT4G19220, AT4G19670, AT4G19829, AT4G20460, AT4G20470, AT4G20820, AT4G21140, AT4G21580, AT4G21630, AT4G21640, AT4G21930,
AT4G21970, AT4G22160, AT4G22214, AT4G22290, AT4G22730, AT4G22800, AT4G22810, AT4G23040, AT4G23050, AT4G23390, AT4G23432, AT4G23680, AT4G23820, AT4G23895, AT4G24015, AT4G24565, AT4G25250, AT4G25610, AT4G25845, AT4G26255, AT4G26630, AT4G27380, AT4G27595, AT4G28240, AT4G28920,
AT4G28940, AT4G29270, AT4G29930, AT4G30350, AT4G30750, AT4G30760, AT4G30770, AT4G31470, AT4G31480, AT4G31510, AT4G32370, AT4G32375, AT4G32378, AT4G32380, AT4G33150, AT4G33670, AT4G33730, AT4G33740, AT4G33985, AT4G34690, AT4G34695, AT4G34810, AT4G34910, AT4G35240, AT4G35519,
AT4G35710, AT4G36370, AT4G36700, AT4G36790, AT4G37225, AT4G37235, AT4G37950, AT4G38060, AT4G38401, AT4G38410, AT4G38495, AT4G39270, AT4G39420, AT4G39745, AT4G39795, AT5G01090, AT5G01300, AT5G01320, AT5G01710, AT5G01712, AT5G02230, AT5G02330, AT5G03010, AT5G03130, AT5G03435,
AT5G03500, AT5G04386, AT5G05230, AT5G05300, AT5G05310, AT5G05945, AT5G06370, AT5G06380, AT5G06520, AT5G07225, AT5G07230, AT5G07571, AT5G07770, AT5G08520, AT5G08650, AT5G08660, AT5G09850, AT5G09975, AT5G09976, AT5G10160, AT5G10340, AT5G10420, AT5G10770, AT5G10960, AT5G10990,
AT5G12043, AT5G12050, AT5G12060, AT5G12323, AT5G12940, AT5G12980, AT5G13090, AT5G14011, AT5G14105, AT5G15320, AT5G15570, AT5G16120, AT5G16520, AT5G16730, AT5G16800, AT5G17130, AT5G17140, AT5G17740, AT5G18260, AT5G18310, AT5G18540, AT5G19340, AT5G19740, AT5G20885, AT5G21970,
AT5G22315, AT5G22810, AT5G23430, AT5G23490, AT5G24313, AT5G24370, AT5G24650, AT5G25757, AT5G26300, AT5G26600, AT5G26740, AT5G26970, AT5G26990, AT5G27330, AT5G27340, AT5G35200, AT5G35460, AT5G35480, AT5G35730, AT5G35732, AT5G36130, AT5G37430, AT5G37478, AT5G37790, AT5G37980,
AT5G38240, AT5G38500, AT5G38990, AT5G39230, AT5G39480, AT5G39630, AT5G40900, AT5G41100, AT5G41110, AT5G41380, AT5G41390, AT5G42370, AT5G42410, AT5G42530, AT5G42660, AT5G43420, AT5G43680, AT5G43960, AT5G44150, AT5G44580, AT5G44630, AT5G44900, AT5G46810, AT5G46900, AT5G47000,
AT5G47030, AT5G47160, AT5G47180, AT5G47940, AT5G48385, AT5G48465, AT5G48470, AT5G49140, AT5G49152, AT5G49540, AT5G50335, AT5G50760, AT5G51250, AT5G51910, AT5G52150, AT5G52280, AT5G52420, AT5G52790, AT5G53320, AT5G53330, AT5G53440, AT5G53486, AT5G53500, AT5G53920, AT5G54215,
AT5G54360, AT5G54375, AT5G54760, AT5G55350, AT5G55530, AT5G55650, AT5G56040, AT5G56710, AT5G56890, AT5G57040, AT5G57650, AT5G57670, AT5G58790, AT5G58830, AT5G59100, AT5G59130, AT5G59470, AT5G59490, AT5G59960, AT5G60400, AT5G60520, AT5G61240, AT5G61290, AT5G61940, AT5G61950,
AT5G63080, AT5G63220, AT5G63740, AT5G64380, AT5G64670, AT5G64710, AT5G64816, AT5G64820, AT5G65040, AT5G65250, AT5G65300, AT5G65320, AT5G65340, AT5G65650, AT5G65910, AT5G66080, AT5G66590, AT5G66650, AT5G67220, AT5G67430, AT5G67490, ATCSA-1, ATERDJ3B, ATG12A, ATK4,
ATL4, ATL9, AtMYB103, ATPMEPCRD, ATS3, AtS40-3, AVA-P4, AXS1, BAG2, BAM1, BAP1, BBD1, BBX12, BBX14, BCA5, BDG1, BEH2, BEH3, BGAL1, BGAL8, BGLU18, BGLU22, bHLH115, BIM2, BIN4,
BIR1, BMY3, BRS1, bZIP2, CAX3, CAX5, CBL9, CcdA, CCL, CCR1, CDKD1;1, CDL1, CDPK19, CDPK9, CER4, CES101, CESA1, CESA2, CHIA, ChiC, CIB22, CIP7, CIPK12, CIPK5, CIPK9,
CKL6, CKX3, CKX7, CLC-A, CLE12, CLE21, CMT2, CNGC17, CNGC3, CNX5, COPT3, CPK7, CRCK3, CRF2, CRK, CRK25, CSLA14, CSLC12, CXIP2, CYN, CYP702A3, CYP702A6, CYP705A1, CYP706A5, CYP706A7,
CYP710A3, CYP711A1, CYP71A19, CYP71B11, CYP71B2, CYP71B20, CYP71B30P, CYP71B37, CYP84A4, CYP96A2, D-CDES, DECOY, DEG5, DES1, DFR, DGD2, DGK2, DGK3, DHDPS2, DHNAT2, DIC2, DML1, DND1, DRT100, DUF2,
DUR3, E1 ALPHA, EC1.4, ECP63, EDA8, ELP, EMB1030, EMB1135, emb1138, EMB1144, EMB1467, EMB2024, emb2184, ENODL8, ESE2, EXLA2, EXP3, EXPA17, FAB1A, FAO3, FAR7, FBA8, FHA2, FHY1, FKBP13,
FLA16, FLA7, FLS5, FTSZ1-1, FUT12, G18F, GA2OX8, GALS3, GAUT1, GAUT11, GDU3, GDU4, GEA6, GEM, GEX2, GID1A, GL22, GLIP3, GLR3.5, GLTP2, GLX2-4, GONST3, GOX3, GR-RBP2, GRL,
GRP23, GSL03, GSO1, GSTF10, GSTF12, GSTU23, GT2, GulLO5, HAM2, HAP6, HB-12, HB-7, HCC2, HDA6, HEMD, HIPP21, HMGB2, HOL1, HOS3-1, HSFB3, HSL1, HVA22D, HVA22G, IAA16, IBR1,
ICE1, ICK5, ICR1, IDH1, IDL5, IGMT1, IMPA-5, INO, IPK1, IRT2, IRX14-L, J2, JAL22, JAL34, KCS21, LAC8, LACS9, LAF1, LAX3, LBD13, LBD37, LBD39, LCR, LCR20, LCR22,
LCR48, LCR72, LDL2, LEP, LHCA2, LHT2, LON4, LOX5, LpxD1, LQY1, LSH7, LUP1, LZF1, MAP70-5, MAPKKK13, MAPKKK14, MAPKKK20, MBD10, MBR1, MC6, MDAR4, MDP40, MEE11, MEE60, MEE62,
MES9, MGP3, MGT1, MGT2, MIR163, MIR2111a, MIR2111b, MIR391, MIR393a, MIR399f, MKP1, MKS1, MLP28, MLP423, MPK9, MRH1, MSH5, MSR1, MSRB3, MSS1, MT2A, MT3, MUB1, MYB11, MYB121,
MYB34, MYB37, MYB40, MYB42, MYB90, MYBC1, NAC061, NAC1, NAC3, NADK1, NAGS1, NCRK, NdhS, NF-YC10, NFU1, NFU2, NFU3, NHX3, NOI, NRPB9B, NST1, NTL, NTL8, NTM1, NUDT12,
NUDT20, NUDT21, OCT2, OMTF3, OPS, OPT5, ORP4B, OTP81, OVA5, P5CS1, PABN1, PAE2, PAL1, PAO4, PAP3, PARP1, PCME, PCR1, PDE337, PDF2.5, PDLP6, PFD5, PFK1, PGPS2, PGR5,
PGR7, PHT4;3, PIP1;5, PIP1A, PIP1C, PIP2B, PIP5K1, PK1B, PKL, PLL5, PLP1, PMT1, POL, POLA3, PP2-A13, PRA1.B2, PRA1.B3, PRE1, PRF1, PRN, PROPEP3, PRORP1, PRP4, PSK3, PSRP3/1,
PTAC7, PUB19, PUB39, PUM10, PUM14, PYD1, PYD4, QWRF4, RABA2c, RABB1a, RABC2b, RALFL20, RAN1, RAP2.10, RAP2.2, RBE, RBX1, RD19, RDM4, RH39, RHD1, RHM1, RIC10, RKD3, RLP20,
RLP44, RLP55, RNS1, ROC5, ROT3, RPH1, RPT2, RR16, RS2Z32, RTFL15, RTFL6, RTFL7, RTNLB3, RUXF, RWP1, SAG20, SAG29, SAH7, SAHH2, SBP3, SCAMP3, SCAR4, SCN1, SCPL11, scpl20,
scpl40, SCRL2, SDE3, SDG4, SDH8, SDN2, SDR4, SERAT1;1, SGR5, SIP4, SK 11, SLK2, SNOR111, SNRK2.5, SR34, SR34b, SRF6, SRF7, SSE1, SSI2, STE14A, STI, STO, STOMAGEN, STY17,
SUC5, SUMM2, SVL1, SYN3, TAAC, TBL14, TBL25, TBL28, TBL3, TBL34, TBL38, TBL6, TCP10, TET5, TGA9, THO1, TIR1, TLL1, TO1, TOC64-III, TOC75-IV, TOM20-2, TOM22-V, TOPP7, TPD1,
TPK2, TPS03, TPS10, TPS12, TPS8, TRFL9, TRM11, TRM23, TRM26, TRM82, TSF, TT1, TTG1, TUB1, UBC10, UBC31, UBC37, UBP16, UGT74F2, UGT84A1, UGT84B2, UMAMIT30, UMAMIT4, UMAMIT45, UMAMIT46,
UMAMIT47, UNE17, VAG2, VDAC2, VDAC5, VEP1, VIM2, VIM4, VSR6, WIN2, WLIM2a, WNK1, WRKY10, WRKY39, WRKY48, WRKY64, WRKY65, WRKY8, XCT, XDH2, XSP1, XTH15, XTH7, Y14, YUC7,
YY1, ZAC, ZFP1, ZIGA4, ZIP1, ZIP5

Family: Homeobox
Product: homeobox-leucine zipper protein 18
GEO sample: GSM1925360
